Transcription factor: LARP7 (La ribonucleoprotein 7, transcriptional regulator) (part 1 of 2)
Species: Homo sapiens
Database: TFLink, small- and large-scale evidence

Targets (6978):
A1BG, AACS, AADAT, AAK1, AAMDC, AANAT, AARD, AARS2, AASDHPPT, ABAT, ABCA2, ABCA5, ABCA7, ABCA8, ABCB4, ABCB6, ABCB9, ABCC1, ABCC10, ABCC11, ABCC3, ABCC4, ABCC9, ABCD3, ABCF1,
ABCF2, ABCF3, ABCG1, ABCG2, ABCG4, ABHD1, ABHD10, ABHD12, ABHD12B, ABHD14B, ABHD17B, ABHD17C, ABHD4, ABHD8, ABI2, ABL1, ABL2, ABLIM3, ABR, ABTB1, ACAA1, ACAA2, ACACB, ACAD10, ACAD11,
ACAD9, ACADS, ACADVL, ACAN, ACAP3, ACAT2, ACBD7, ACE, ACER1, ACER2, ACER3, ACHE, ACKR3, ACO1, ACO2, ACOT12, ACOT13, ACOT4, ACOT8, ACOT9, ACOX1, ACOX2, ACOX3, ACP1, ACP4,
ACP7, ACSBG1, ACSF2, ACSF3, ACSL1, ACSL3, ACSL4, ACSL6, ACSS1, ACSS2, ACTA1, ACTB, ACTL6B, ACTL8, ACTMAP, ACTN1, ACTN3, ACTN4, ACTR1B, ACTR3, ACTR3C, ACVR1, ACVR1C, ACY1, ACYP1,
ACYP2, ADA, ADAD1, ADAM11, ADAM12, ADAM18, ADAM2, ADAM22, ADAM23, ADAM29, ADAM32, ADAM33, ADAMTS10, ADAMTS12, ADAMTS13, ADAMTS17, ADAMTS18, ADAMTS19, ADAMTS2, ADAMTS20, ADAMTS3, ADAMTS7, ADAMTSL2, ADAMTSL5, ADAP2,
ADAR, ADARB1, ADARB2, ADAT2, ADAT3, ADCK2, ADCY1, ADCY2, ADCY3, ADCY4, ADCY5, ADCY6, ADCY7, ADCYAP1, ADD1, ADD2, ADD3, ADGB, ADGRA2, ADGRB1, ADGRB2, ADGRB3, ADGRD1, ADGRE3, ADGRF3,
ADGRG1, ADGRG3, ADGRG4, ADGRG5, ADGRG6, ADGRL1, ADGRL3, ADGRL4, ADGRV1, ADH5, ADHFE1, ADIPOR1, ADK, ADM5, ADNP, ADNP2, ADORA1, ADORA2A, ADPGK, ADPRHL1, ADPRM, ADRA1A, ADRA2B, AEN, AFDN,
AFF1, AFF3, AFG2A, AFMID, AFTPH, AGAP3, AGAP5, AGBL1, AGBL2, AGBL5, AGK, AGL, AGO1, AGO2, AGO4, AGPAT1, AGPAT3, AGPAT5, AGTR1, AGTRAP, AGXT, AHCTF1, AHCY, AHCYL1, AHI1,
AHNAK, AHNAK2, AHRR, AHSA1, AHSA2P, AIMP2, AIP, AIRIM, AK1, AK2, AK4, AK5, AK6, AK9, AKAIN1, AKAP1, AKAP12, AKAP19, AKAP5, AKAP8, AKAP8L, AKAP9, AKIP1, AKIRIN2, AKR1D1,
AKT1, AKT1S1, AKT2, AKTIP, ALAS1, ALCAM, ALDH1B1, ALDH1L1, ALDH3A1, ALDH3A2, ALDH3B1, ALDH3B2, ALDH4A1, ALDH5A1, ALDH9A1, ALDOA, ALDOC, ALG1, ALG12, ALG2, ALG3, ALG5, ALG9, ALK, ALKAL2,
ALKBH1, ALKBH3, ALKBH4, ALMS1, ALOX12, ALOX12B, ALOX5, AMBP, AMD1, AMDHD1, AMER3, AMFR, AMN1, AMOTL2, AMPD2, AMPD3, AMT, ANAPC10, ANAPC2, ANAPC5, ANAPC7, ANG, ANGEL1, ANGPTL2, ANGPTL4,
ANK1, ANK2, ANKAR, ANKDD1A, ANKEF1, ANKFY1, ANKH, ANKHD1, ANKIB1, ANKK1, ANKLE1, ANKLE2, ANKMY1, ANKMY2, ANKRD11, ANKRD13B, ANKRD13D, ANKRD17, ANKRD18B, ANKRD24, ANKRD27, ANKRD28, ANKRD31, ANKRD36, ANKRD36C,
ANKRD45, ANKRD46, ANKRD52, ANKRD54, ANKRD60, ANKRD62, ANKRD63, ANKRD9, ANKS1B, ANKS3, ANKS6, ANLN, ANO10, ANO2, ANO3, ANO4, ANO5, ANO7, ANP32A, ANP32B, ANP32E, ANTXR2, ANXA11, ANXA3, ANXA4,
ANXA6, ANXA8, AOC1, AOPEP, AP1AR, AP1G1, AP1M1, AP1S3, AP2A1, AP2A2, AP2S1, AP3B1, AP3B2, AP3M2, AP3S1, AP3S2, AP4E1, AP4S1, AP5M1, AP5S1, AP5Z1, APBA2, APBA3, APBB1IP, APBB2,
APC, APC2, APCDD1, APEX1, APH1B, API5, APLF, APLP1, APLP2, APMAP, APOBEC3A, APOC3, APOC4, APP, APPBP2, APPL1, APTX, AQP12A, AQP4, AQP5, ARAP1, ARAP3, ARC, AREG, ARF3,
ARF4, ARFGAP1, ARFGAP3, ARFGEF1, ARFGEF2, ARFIP1, ARHGAP1, ARHGAP17, ARHGAP20, ARHGAP22, ARHGAP23, ARHGAP24, ARHGAP28, ARHGAP30, ARHGAP35, ARHGAP36, ARHGAP39, ARHGAP40, ARHGAP44, ARHGDIA, ARHGEF1, ARHGEF10, ARHGEF10L, ARHGEF11, ARHGEF17,
ARHGEF19, ARHGEF25, ARHGEF28, ARHGEF3, ARHGEF33, ARHGEF37, ARHGEF39, ARHGEF4, ARHGEF40, ARHGEF7, ARID1A, ARID1B, ARID3A, ARID3C, ARID4A, ARK2C, ARL10, ARL4D, ARL5A, ARL6IP4, ARMC2, ARMC3, ARMC5, ARMC6, ARMC8,
ARMC9, ARMCX4, ARNT, ARPC1A, ARPC4, ARPC4-TTLL3, ARPIN-AP3S2, ARPP19, ARPP21, ARRB1, ARRB2, ARSG, ARVCF, ARX, ASAH1, ASAH2B, ASAP2, ASB1, ASB10, ASB16, ASB3, ASB7, ASCC2, ASCC3, ASF1B,
ASGR1, ASH1L, ASIC1, ASIC2, ASIC3, ASL, ASMTL, ASNS, ASPA, ASPDH, ASPG, ASPHD2, ASRGL1, ASS1, ASTE1, ASTN1, ASTN2, ASXL1, ASXL2, ASXL3, ASZ1, ATAD3A, ATAD3B, ATAT1, ATCAY,
ATF1, ATF4, ATF5, ATF6B, ATF7IP2, ATG101, ATG12, ATG13, ATG14, ATG2A, ATG3, ATG4D, ATG9A, ATG9B, ATL1, ATMIN, ATOSB, ATP10D, ATP11A, ATP13A1, ATP13A2, ATP13A3, ATP13A4, ATP1A1, ATP1A3,
ATP1A4, ATP1B2, ATP23, ATP2A3, ATP2B2, ATP2C1, ATP2C2, ATP4A, ATP5F1A, ATP5F1B, ATP5F1C, ATP5F1E, ATP5IF1, ATP5MC2, ATP5MJ, ATP5PB, ATP5PF, ATP6V0A2, ATP6V0A4, ATP6V0B, ATP6V0D1, ATP6V1B1, ATP6V1B2, ATP6V1C1, ATP6V1C2,
ATP6V1H, ATP7B, ATP8A2, ATP8B2, ATP9B, ATPAF1, ATPAF2, ATPSCKMT, ATR, ATRIP, ATXN1, ATXN10, ATXN2, ATXN2L, ATXN7, ATXN7L1, ATXN7L2, AUNIP, AURKA, AURKB, AUTS2, AVL9, AVPR1A, AXL, AZIN2,
B3GALNT1, B3GALNT2, B3GALT4, B3GALT5, B3GALT6, B3GAT1, B3GAT3, B3GNT2, B4GALNT1, B4GALT4, B4GALT6, B4GALT7, B9D1, BAALC, BABAM1, BACE1, BAD, BAG1, BAG6, BAHCC1, BAHD1, BAIAP2, BAIAP2L1, BAIAP2L2, BAIAP3,
BANF1, BANF2, BANP, BAP1, BAP18, BASP1, BAZ1A, BAZ2A, BBIP1, BBS1, BBS5, BBS9, BBX, BCAM, BCAN, BCAP29, BCAR3, BCAS3, BCAT1, BCAT2, BCCIP, BCKDHA, BCKDHB, BCKDK, BCL10,
BCL11B, BCL2L1, BCL2L11, BCL2L13, BCL3, BCL6, BCL6B, BCR, BDH1, BDKRB1, BDKRB2, BDNF, BEAN1, BECN1, BEGAIN, BEND4, BEND5, BEND6, BEST2, BET1L, BFSP1, BFSP2, BHLHA9, BHLHE23, BHLHE40,
BHMT, BHMT2, BICD1, BICDL1, BIN2, BIRC3, BIRC5, BIVM, BLCAP, BLM, BLMH, BLOC1S2, BLOC1S3, BLOC1S6, BLTP2, BLTP3B, BLVRA, BLVRB, BMI1, BMP1, BMP4, BMP7, BMPR1B, BMS1, BNIP2,
BNIP3L, BOC, BOLA2, BOLA3, BORA, BORCS5, BORCS8, BPHL, BPIFB6, BPTF, BRAP, BRD2, BRD3, BRD4, BRD9, BRDT, BRF1, BRI3, BRINP2, BRINP3, BRME1, BRMS1, BRMS1L, BRPF3, BRSK1,
BRSK2, BSCL2, BSG, BSN, BST1, BSX, BTBD2, BTBD6, BTBD7, BTBD9, BTF3L4, BTG1, BTRC, BUB1, BUB3, BUD13, BUD23, BUD31, BZW1, BZW2, C10orf105, C10orf67, C10orf90, C11orf21, C11orf96,
C11orf97, C12orf42, C12orf43, C12orf60, C14orf119, C14orf132, C14orf180, C14orf39, C14orf93, C16orf46, C16orf89, C17orf113, C17orf58, C17orf75, C18orf21, C18orf54, C19orf38, C19orf47, C1GALT1C1L, C1orf146, C1orf159, C1orf167, C1orf174, C1orf198, C1orf21,
C1orf50, C1orf56, C1orf74, C1orf87, C1orf94, C1QA, C1QBP, C1QTNF1, C1RL, C2, C20orf204, C22orf23, C22orf39, C2CD4B, C2CD5, C2orf15, C2orf42, C2orf68, C2orf76, C2orf81, C3, C3orf18, C3orf62, C3orf70, C3orf85,
C4orf33, C5orf24, C5orf47, C5orf52, C5orf58, C5orf63, C6orf120, C6orf141, C6orf47, C7orf57, C8orf33, C8orf34, C8orf44, C8orf48, C8orf58, C8orf76, C8orf88, C9, C9orf78, C9orf85, CA10, CA11, CA12, CA3, CA5B,
CA9, CAAP1, CAB39, CAB39L, CABCOCO1, CABIN1, CABLES2, CABP4, CABYR, CACHD1, CACNA1A, CACNA1B, CACNA1C, CACNA1D, CACNA1G, CACNA1H, CACNA1I, CACNA2D1, CACNA2D2, CACNA2D4, CACNB1, CACNB3, CACNG1, CACNG2, CACNG5,
CACNG6, CACNG7, CACNG8, CACTIN, CACYBP, CAD, CADM1, CADM2, CADM4, CADPS, CADPS2, CALB1, CALB2, CALCA, CALCB, CALCR, CALHM3, CALHM6, CALM1, CALM2, CALM3, CALML6, CALR, CALU, CAMK1,
CAMK2B, CAMK2D, CAMK2G, CAMKK2, CAMKMT, CAMLG, CAMSAP2, CAMTA2, CAND2, CANT1, CAP1, CAPG, CAPN1, CAPN10, CAPN12, CAPN14, CAPN15, CAPN5, CAPNS1, CAPRIN1, CAPRIN2, CAPS2, CAPZB, CARD14, CARINH,
CARM1, CARMIL1, CARMIL3, CARS1, CARS2, CASC3, CASK, CASKIN2, CASP2, CASP3, CASP7, CASP9, CASR, CAST, CASZ1, CATSPER2, CATSPERD, CATSPERE, CATSPERT, CBFB, CBL, CBR1, CC2D1A, CC2D1B, CCAR2,
CCDC102B, CCDC106, CCDC110, CCDC112, CCDC116, CCDC117, CCDC125, CCDC136, CCDC137, CCDC138, CCDC146, CCDC148, CCDC149, CCDC154, CCDC169, CCDC170, CCDC178, CCDC180, CCDC181, CCDC183, CCDC186, CCDC194, CCDC24, CCDC25, CCDC3,
CCDC33, CCDC34, CCDC38, CCDC39, CCDC42, CCDC43, CCDC47, CCDC51, CCDC57, CCDC61, CCDC62, CCDC63, CCDC69, CCDC7, CCDC71, CCDC71L, CCDC74B, CCDC78, CCDC81, CCDC82, CCDC83, CCDC86, CCDC88C, CCDC9, CCDC91,
CCDC92, CCDC97, CCDC9B, CCER1, CCHCR1, CCK, CCKBR, CCN1, CCN3, CCN4, CCN5, CCNB1, CCNDBP1, CCNE2, CCNG1, CCNG2, CCNI, CCNI2, CCNO, CCNP, CCNYL1, CCPG1, CCR10, CCR6, CCS,
CCSER1, CCT2, CCT4, CCT5, CCT7, CD164, CD164L2, CD200, CD22, CD247, CD27, CD276, CD2AP, CD2BP2, CD44, CD5, CD55, CD6, CD72, CD83, CD8A, CD8B2, CD9, CDAN1, CDC14B,
CDC16, CDC25B, CDC25C, CDC26, CDC27, CDC37, CDC37L1, CDC40, CDC42, CDC42BPB, CDC42BPG, CDC42EP5, CDC42SE2, CDC45, CDC50A, CDCA2, CDCA4, CDCA5, CDCA7L, CDCA8, CDH1, CDH18, CDH24, CDH5, CDH9,
CDHR2, CDHR3, CDIP1, CDIPT, CDK10, CDK11B, CDK12, CDK14, CDK17, CDK18, CDK20, CDK4, CDK5RAP1, CDK5RAP2, CDK8, CDK9, CDKL3, CDKN1B, CDKN2A, CDKN2AIP, CDKN2B, CDKN2C, CDO1, CDR2, CDS2,
CDT1, CDV3, CDX2, CDYL2, CEACAM16, CEACAM7, CELA3B, CELF1, CELF2, CELF4, CELF5, CELF6, CELSR3, CEMIP, CEMIP2, CEMP1, CENPBD1P, CENPF, CENPH, CENPN, CENPS, CENPS-CORT, CENPT, CENPU, CENPX,
CEP112, CEP135, CEP15, CEP164, CEP170, CEP170B, CEP192, CEP250, CEP41, CEP55, CEP57, CEP68, CEP70, CEP72, CEP78, CEP83, CEP89, CEPT1, CERKL, CERS3, CERS4, CERS6, CETN1, CFAP100, CFAP119,
CFAP144, CFAP206, CFAP20DC, CFAP210, CFAP263, CFAP300, CFAP410, CFAP418, CFAP44, CFAP52, CFAP53, CFAP54, CFAP58, CFAP61, CFAP68, CFAP69, CFAP70, CFAP73, CFAP74, CFAP91, CFAP92, CFAP97, CFAP97D2, CFB, CFD,
CFDP1, CFL2, CFLAR, CFTR, CGGBP1, CGN, CGREF1, CGRRF1, CH25H, CHAC2, CHADL, CHAF1A, CHAF1B, CHCHD3, CHCHD4, CHCHD7, CHCT1, CHD3, CHD4, CHD5, CHD7, CHD9, CHEK1, CHEK2, CHERP,
CHFR, CHGB, CHIC2, CHID1, CHIT1, CHKA, CHKB, CHLSN, CHMP2B, CHMP4A, CHMP4C, CHMP5, CHN2, CHODL, CHP1, CHPF, CHPT1, CHRAC1, CHRDL2, CHRM2, CHRM3, CHRNA2, CHRNA4, CHRNA6, CHRNB1,
CHRNB4, CHRND, CHST10, CHST12, CHST13, CHST15, CHST5, CHST9, CHSY1, CHTF18, CIAO3, CIAPIN1, CIBAR1, CIBAR2, CIC, CIDEB, CILP2, CIMAP1D, CIMAP2, CIMIP1, CINP, CIP2A, CIRBP, CIRSR, CIT,
CITED2, CKAP2L, CKMT2, CKS2, CLASRP, CLBA1, CLCN4, CLCN7, CLDN14, CLDN18, CLDN5, CLDN6, CLDN7, CLDND1, CLEC16A, CLEC1A, CLEC2L, CLEC4C, CLIC1, CLIC4, CLIP2, CLIP3, CLIP4, CLK2, CLK3,
CLMB, CLN5, CLN6, CLN8, CLOCK, CLPB, CLPSL1, CLPSL2, CLPTM1, CLPTM1L, CLSTN1, CLTA, CLTCL1, CLU, CLUH, CLXN, CLYBL, CMBL, CMIP, CMKLR1, CMPK2, CMSS1, CMTM1, CMTR2, CMYA5,
CNBD2, CNDP1, CNDP2, CNEP1R1, CNGA1, CNGA4, CNGB1, CNIH1, CNIH2, CNIH3, CNKSR1, CNMD, CNN1, CNN2, CNNM3, CNNM4, CNOT10, CNOT12, CNOT8, CNPY1, CNPY2, CNST, CNTD1, CNTN1, CNTN2,
CNTN5, CNTNAP1, CNTNAP2, CNTNAP3B, CNTNAP5, CNTRL, COA3, COA4, COA5, COA6, COA7, COASY, COCH, COG5, COG6, COIL, COL11A1, COL11A2, COL12A1, COL13A1, COL14A1, COL16A1, COL18A1, COL19A1, COL1A1,
COL1A2, COL20A1, COL21A1, COL22A1, COL23A1, COL24A1, COL25A1, COL27A1, COL2A1, COL4A1, COL4A2, COL4A3, COL4A4, COL5A1, COL5A3, COL6A2, COL7A1, COL8A2, COL9A1, COLEC11, COLEC12, COLGALT1, COMMD1, COMMD10, COMMD2,
COMMD3, COMMD3-BMI1, COMMD6, COMMD7, COMMD8, COMP, COMT, COPG1, COPG2, COPRS, COPS3, COPS6, COPS7A, COPS7B, COPS8, COPS9, COPZ1, COPZ2, COQ10A, COQ10B, COQ5, COQ7, COQ8A, COQ8B, COQ9,
CORO7, CORO7-PAM16, COX14, COX15, COX17, COX20, COX4I2, COX5B, COX6A2, COX6B2, COX6C, COX7A2L, COXFA4, COXFA4L3, CPA5, CPAMD8, CPE, CPEB4, CPED1, CPLANE2, CPLX1, CPNE1, CPNE2, CPNE3, CPNE5,
CPNE8, CPPED1, CPQ, CPSF1, CPSF2, CPSF3, CPSF4, CPSF4L, CPSF7, CPT1A, CPT1C, CPT2, CPVL, CPXCR1, CR1L, CR2, CRABP2, CRACD, CRACDL, CRACR2A, CRAMP1, CRB2, CRB3, CRBN, CREB1,
CREB3L1, CREB3L2, CREB3L4, CREB5, CREBRF, CREBZF, CRELD2, CRHR1, CRIP2, CRIP3, CRIPAK, CRIPT, CRISP2, CRISPLD1, CRISPLD2, CRLS1, CRMP1, CRNKL1, CROCC, CROT, CRPPA, CRTAC1, CRTAP, CRTC1, CRTC2,
CRTC3, CRY1, CRYAB, CRYBG2, CRYGD, CRYL1, CRYM, CRYZL1, CS, CSAD, CSDC2, CSGALNACT1, CSK, CSMD2, CSMD3, CSNK1A1, CSNK1D, CSNK1E, CSNK1G2, CSNK2A1, CSNK2A2, CSNK2B, CSPG4, CSPG5, CSRNP2,
CSRP1, CSTF1, CT62, CTBP1, CTBS, CTCFL, CTDNEP1, CTDP1, CTHRC1, CTIF, CTNNA1, CTNNAL1, CTNNBL1, CTNND1, CTNND2, CTR9, CTRB2, CTRC, CTSA, CTSC, CTSF, CTTN, CTTNBP2NL, CTU1, CUEDC1,
CUEDC2, CUL2, CUL4A, CUL7, CUL9, CUTA, CUTC, CUX1, CUX2, CWH43, CXCL12, CXCL6, CXCR4, CXXC5, CYB561, CYB561A3, CYB561D1, CYB5D1, CYB5D2, CYB5R2, CYB5R5, CYBC1, CYCS, CYGB, CYP11A1,
CYP11B1, CYP20A1, CYP26B1, CYP26C1, CYP27A1, CYP27C1, CYP2A7, CYP2D6, CYP2D7, CYP2E1, CYP2F1, CYP2J2, CYP2S1, CYP46A1, CYP4F11, CYP4F22, CYP4F3, CYP51A1, CYP7B1, CYRIB, CYTH1, CYTH2, CYTH3, CYTL1, CYYR1,
CZIB, D2HGDH, DAB2, DAB2IP, DAPK2, DAPK3, DAW1, DAZAP1, DAZL, DBF4, DBI, DBNDD1, DBNDD2, DBNL, DBX1, DBX2, DCAF11, DCAF12, DCAF13, DCAF15, DCAF16, DCAF17, DCAF4, DCAF4L1, DCAF5,
DCDC2, DCK, DCLK1, DCLK3, DCLRE1A, DCLRE1C, DCP1B, DCP2, DCTN1, DCTPP1, DCUN1D3, DCUN1D4, DDAH1, DDAH2, DDB1, DDHD1, DDHD2, DDI2, DDR1, DDX17, DDX19B, DDX21, DDX23, DDX25, DDX31,
DDX4, DDX41, DDX42, DDX49, DDX5, DDX50, DDX51, DDX59, DDX6, DDX60L, DEAF1, DECR1, DEF8, DEGS1, DELE1, DENND11, DENND1C, DENND2A, DENND2B, DENND3, DENND4B, DENND6A, DEPDC1, DEPDC4, DERA,
DERL2, DESI2, DET1, DEUP1, DEXI, DFFB, DGCR2, DGKA, DGKD, DGKG, DGKH, DGKI, DGKZ, DHCR7, DHDDS, DHDH, DHFR, DHH, DHODH, DHPS, DHRS11, DHRS12, DHRS2, DHRS3, DHRS4,
DHRS4L2, DHRS7, DHRS7B, DHTKD1, DHX15, DHX30, DHX32, DHX33, DHX34, DHX58, DHX9, DIABLO, DIAPH3, DICER1, DIP2A, DIPK1B, DIPK2A, DIRAS1, DIRAS2, DIRAS3, DIS3L, DIXDC1, DKC1, DKKL1, DLAT,
DLC1, DLEU1, DLG4, DLG5, DLGAP1, DLGAP2, DLGAP4, DLK1, DLL3, DLX3, DLX5, DLX6, DMBX1, DMD, DMGDH, DMKN, DMPK, DMRT1, DMRT2, DMRTB1, DMRTC2, DMTN, DMWD, DNAAF1, DNAAF10,
DNAAF11, DNAAF4, DNAAF5, DNAAF8, DNAH1, DNAH10, DNAH17, DNAH2, DNAH7, DNAH8, DNAI1, DNAI2, DNAI3, DNAJA1, DNAJA3, DNAJA4, DNAJB12, DNAJB2, DNAJB5, DNAJB9, DNAJC1, DNAJC10, DNAJC2, DNAJC27, DNAJC5,
DNAJC5G, DNAJC6, DNAL4, DNALI1, DNASE1, DNHD1, DNM1L, DNM2, DNMBP, DNMT3A, DNMT3B, DNPEP, DNPH1, DNTTIP1, DOCK1, DOCK10, DOCK2, DOCK6, DOHH, DOK3, DOK4, DOK7, DONSON, DPCD, DPEP1,
DPF1, DPF3, DPH1, DPH6, DPH7, DPM1, DPM2, DPP6, DPP8, DPP9, DPY19L1, DPY19L4, DPYS, DPYSL2, DPYSL3, DRAM2, DRC1, DRC10, DRC11, DRC3, DRC4, DRC5, DRC8, DRC9, DRD2,
DSCAM, DSCC1, DSE, DSG2, DST, DTD2, DTNA, DTNB, DTWD1, DTWD2, DUOX1, DUOX2, DUOXA1, DUOXA2, DUS1L, DUS3L, DUS4L, DUSP15, DUSP18, DUSP22, DUSP23, DUSP28, DUSP7, DUSP8, DUT,
DVL2, DVL3, DXO, DYDC1, DYDC2, DYM, DYNC1H1, DYNC1I2, DYNC1LI2, DYNC2H1, DYNC2I1, DYNLRB1, DYNLRB2, DYNLT2, DYNLT5, DYRK1B, DYRK2, DYRK3, DYSF, DZANK1, DZIP1L, DZIP3, E2F7, E4F1, EARS2,
EBAG9, EBF1, EBI3, EBPL, ECE2, ECH1, ECI1, ECRG4, ECSIT, EDC4, EDEM3, EDIL3, EDN2, EDN3, EDNRB, EDRF1, EED, EEF1A1, EEF1AKMT2, EEF1AKMT4, EEF1AKMT4-ECE2, EEF2, EEFSEC, EFCAB10, EFCAB12,
EFCAB13, EFCAB14, EFCAB9, EFCC1, EFEMP1, EFHD1, EFL1, EFNA1, EFNA3, EFNB3, EGFL7, EGFLAM, EHBP1, EHBP1L1, EHD1, EHD2, EHHADH, EHMT1, EHMT2, EI24, EID3, EIF1AD, EIF2AK4, EIF2B1, EIF2B3,
EIF2B5, EIF2D, EIF2S3B, EIF3H, EIF3I, EIF3J, EIF3M, EIF4A2, EIF4A3, EIF4E2, EIF4E3, EIF4ENIF1, EIF5, EIPR1, ELAC1, ELAC2, ELAPOR2, ELAVL2, ELF1, ELF2, ELK3, ELK4, ELL, ELL2, ELMOD1,
ELN, ELOA2, ELOC, ELOVL1, ELOVL3, ELOVL7, ELP5, EMC10, EMC8, EMG1, EMID1, EMILIN2, EMILIN3, EML1, EML2, EML3, EML4, EMP2, EMP3, EMX2, EN1, ENC1, ENDOV, ENG, ENGASE,
ENHO, ENO1, ENO2, ENO3, ENPP1, ENPP3, ENPP7, ENTPD3, ENTPD4, ENTPD6, ENTPD7, ENTR1, ENTREP2, ENY2, EOGT, EOLA1, EP400, EP400P1, EPB41L3, EPB41L4B, EPB41L5, EPC1, EPDR1, EPHA1, EPHA10,
EPHA3, EPHA5, EPHA7, EPHB1, EPHB2, EPHB4, EPHB6, EPHX1, EPHX2, EPHX3, EPHX4, EPM2AIP1, EPN1, EPN2, EPN3, EPO, EPOR, EPS15L1, EPS8L1, EPS8L2, EPSTI1, ERBB2, ERC2, ERCC1, ERCC6,
ERCC6L2, EREG, ERFE, ERG, ERGIC3, ERI1, ERI2, ERI3, ERICH1, ERICH6B, ERLIN1, ERMAP, ERN1, ERN2, ERO1B, ERP44, ERVMER34-1, ESAM, ESCO2, ESF1, ESPN, ESPNL, ESR1, ESR2, ESRRB,
ESRRG, ESS2, ESYT1, ESYT2, ETFA, ETFB, ETFDH, ETHE1, ETNK1, ETNK2, ETNPPL, ETS1, ETS2, ETV2, ETV3, ETV5, ETV6, EVA1A, EVC, EVC2, EVI5L, EVL, EVX1, EWSR1, EXD1,
EXO5, EXOC1, EXOC3L2, EXOC3L4, EXOC5, EXOC7, EXOSC10, EXOSC3, EXOSC4, EXOSC5, EXOSC6, EXOSC7, EXOSC8, EXT1, EXTL1, EXTL2, EXTL3, EYA1, EYA2, EYA4, EZH1, F2RL1, FAABTP, FABP3, FABP5,
FADD, FADS1, FADS2, FADS3, FAF1, FAF2, FAHD2A, FAHD2B, FAIM, FAIM2, FAM107A, FAM110A, FAM111A, FAM111B, FAM117A, FAM120AOS, FAM124A, FAM131A, FAM13C, FAM149A, FAM151B, FAM161A, FAM162A, FAM168A, FAM171B,
FAM174B, FAM177A1, FAM181A, FAM182B, FAM184B, FAM186B, FAM193B, FAM204A, FAM20A, FAM218A, FAM219B, FAM220A, FAM221B, FAM222A, FAM222B, FAM227A, FAM227B, FAM229B, FAM237A, FAM240C, FAM24B, FAM3B, FAM43A, FAM47E, FAM50A,
FAM53A, FAM76B, FAM78B, FAM81A, FAM86C1P, FAM89A, FAM89B, FAM91A1, FAM9C, FAN1, FANCA, FANCD2, FANCD2OS, FANK1, FAR2, FARP1, FARSA, FAS, FASTKD3, FASTKD4, FAT1, FAT3, FAT4, FAXDC2, FBF1,
FBL, FBLN1, FBLN2, FBLN5, FBLN7, FBRS, FBXL12, FBXL15, FBXL18, FBXL19, FBXL7, FBXL8, FBXL9P, FBXO10, FBXO17, FBXO2, FBXO24, FBXO28, FBXO33, FBXO34, FBXO38, FBXO42, FBXO43, FBXO45, FBXO46,
FBXO48, FBXO7, FBXO9, FBXW2, FBXW4, FCHO1, FCHO2, FCHSD1, FCSK, FDFT1, FDXR, FECH, FEN1, FER, FERMT1, FERMT2, FEV, FEZ1, FEZF1, FGD3, FGD6, FGF10, FGF11, FGF14, FGF5,
FGF8, FGF9, FGFR1, FGFR2, FGFR4, FGFRL1, FGR, FH, FHAD1, FHIP1B, FHOD1, FIBCD1, FICD, FIG4, FIGLA, FILIP1L, FIP1L1, FIRRM, FITM1, FIZ1, FKBP10, FKBP15, FKBP1C, FKBP2, FKBP4,
FKBP6, FKBP8, FKRP, FLCN, FLII, FLNA, FLNB, FLNC, FLT3, FLT3LG, FLT4, FLYWCH1, FMNL1, FN3KRP, FNDC10, FNDC3B, FNDC5, FNIP1, FNTA, FNTB, FOCAD, FOLH1, FOS, FOSB, FOXA1,
FOXA3, FOXC1, FOXC2, FOXF2, FOXI1, FOXI3, FOXJ2, FOXK2, FOXN3, FOXN4, FOXP1, FOXP2, FOXP4, FOXRED1, FPGS, FRAS1, FREY1, FRMD1, FRMD3, FRMD4A, FRMD4B, FRMD6, FRMD8, FRS3, FRY,
FRZB, FSAF1, FSIP2, FST, FSTL3, FTCD, FTCDNL1, FTHL17, FTL, FTMT, FTO, FTSJ1, FTSJ3, FURIN, FUT8, FUZ, FXN, FXR2, FXYD1, FXYD3, FXYD5, FXYD6, FXYD7, FYB2, FYN,
FYTTD1, FZD6, FZR1, G0S2, G2E3, G3BP1, G3BP2, G6PD, GAB1, GAB2, GABBR2, GABPA, GABRA5, GABRB2, GABRB3, GABRG3, GAD1, GADL1, GAK, GAL3ST3, GALE, GALNT1, GALNT10, GALNT12, GALNT17,
GALNT4, GALNT6, GALP, GAMT, GANAB, GAPVD1, GAREM1, GAREM2, GARNL3, GARRE1, GAS2, GAS2L2, GAS2L3, GAS6, GAS7, GASK1A, GATA3, GATA4, GATA6, GATAD2A, GATAD2B, GATC, GATD1, GATM, GBP5,
GCA, GCAT, GCFC2, GCHFR, GCLM, GCM2, GCN1, GCNT2, GCSAML, GCSH, GDAP1, GDAP1L1, GDE1, GDF10, GDF15, GDF5, GDF6, GDF9, GDI2, GDNF, GDPD1, GDPD3, GDPD4, GDPD5, GDPGP1,
GEM, GEMIN6, GEMIN7, GEN1, GET1, GET4, GFAP, GFI1B, GFM1, GFM2, GFPT1, GFRA1, GFRA2, GFRA3, GFY, GGA1, GGA2, GGA3, GGCT, GGCX, GGN, GGT1, GGT6, GGT7, GHR,
GHRHR, GHSR, GID4, GID8, GIMAP7, GINS3, GIPR, GIT1, GIT2, GJA4, GJB3, GK2, GLB1L, GLB1L2, GLCE, GLDC, GLDN, GLE1, GLI1, GLI2, GLI3, GLIPR1L2, GLIS3, GLMP, GLOD4,
GLP2R, GLRA3, GLRB, GLRX2, GLRX5, GLS2, GLTP, GLUD1, GLYCTK, GLYR1, GMFB, GMFG, GMNC, GMPR, GNA11, GNA12, GNA14, GNAI2, GNAL, GNAO1, GNAS, GNB3, GNB4, GNB5, GNE,
GNG2, GNG5, GNGT2, GNL2, GNLY, GNPAT, GNPDA1, GNPNAT1, GNS, GOLGA2, GOLGA4, GOLGA7B, GOLM2, GON4L, GOPC, GORASP2, GOSR2, GOT1, GPAA1, GPALPP1, GPAM, GPANK1, GPAT4, GPATCH2L, GPATCH8,
GPBP1, GPC2, GPER1, GPHN, GPN2, GPN3, GPR108, GPR12, GPR137B, GPR137C, GPR139, GPR142, GPR143, GPR146, GPR150, GPR156, GPR160, GPR161, GPR162, GPR176, GPR27, GPR3, GPR39, GPR4, GPR6,
GPR62, GPR75, GPR83, GPR85, GPRC5A, GPRC5B, GPRC5C, GPRIN2, GPRIN3, GPSM2, GPX3, GPX7, GRAMD1A, GRAMD1B, GRAMD1C, GRAMD2B, GRAMD4, GRB10, GRB2, GRB7, GREB1L, GREM1, GREM2, GRHL2, GRHL3,
GRHPR, GRIA2, GRIA4, GRID1, GRID2, GRID2IP, GRIK3, GRIK4, GRIK5, GRIN2A, GRIN2B, GRIN2C, GRIN3B, GRINA, GRIP2, GRK1, GRK2, GRK3, GRK6, GRM1, GRM2, GRM3, GRM4, GRM5, GRN,
GRP, GRPEL1, GRTP1, GRWD1, GSDMD, GSDME, GSE1, GSG1L, GSG1L2, GSK3A, GSK3B, GSKIP, GSN, GSR, GSS, GSTA4, GSTK1, GSTM2, GSTO1, GSTO2, GSTP1, GSX1, GTF2A1L, GTF2B, GTF2E2,
GTF2F2, GTF2H3, GTF2H5, GTF2IRD1, GTF3A, GTF3C1, GTF3C4, GTF3C5, GTPBP1, GTPBP10, GTPBP2, GTPBP3, GTPBP4, GUCA2B, GUCY1A2, GUCY1B1, GUSB, GVQW3, GYG2, GZMM, H1-1, H1-4, H1-5, H1-8, H2AC11,
H2AC25, H2AZ2, H2BC12, H2BC4, H3-3A, H3C1, HACD2, HACD4, HACE1, HACL2, HADHA, HADHB, HAGHL, HAL, HAMP, HAND1, HAPLN1, HAPLN4, HAPSTR1, HARBI1, HAS1, HAS3, HAT1, HAUS2, HAUS4,
HCFC1, HCN3, HCN4, HCRTR1, HDAC10, HDAC11, HDAC3, HDAC4, HDAC5, HDAC7, HDAC9, HDDC3, HDGF, HDGFL1, HDGFL3, HDHD2, HDLBP, HEATR5A, HECTD2, HECTD4, HELLS, HELZ, HEMK2, HENMT1, HERC3,
HERC4, HERC6, HERPUD2, HEXA, HEXD, HFM1, HGFAC, HHAT, HHEX, HIBADH, HIBCH, HIF3A, HIKESHI, HILPDA, HINT2, HIP1R, HIPK1, HIRA, HIVEP1, HK3, HLA-B, HLA-DMA, HLA-DOA, HLA-DPA1, HLA-DPB1,
HLA-F, HLCS, HLF, HMBOX1, HMCN1, HMCN2, HMG20B, HMGB1, HMGB2, HMGB3, HMGCL, HMGCLL1, HMGCR, HMGCS1, HMGN2, HMGN3, HMGN4, HMMR, HMOX1, HNF1A, HNF4A, HNF4G, HNRNPH1, HNRNPK, HNRNPL,
HNRNPUL1, HOATZ, HOMER3, HOMEZ, HOOK1, HOOK2, HORMAD1, HORMAD2, HOXA1, HOXA11, HOXA3, HOXA5, HOXA6, HOXA7, HOXA9, HOXB2, HOXB3, HOXB6, HOXB7, HOXB8, HOXB9, HOXC10, HOXC4, HOXD10, HOXD3,
HPCA, HPCAL1, HPDL, HPF1, HPGD, HPN, HPRT1, HPS1, HPSE, HPSE2, HR, HRAS, HRH1, HRH2, HRK, HS1BP3, HS3ST1, HSBP1, HSCB, HSD17B12, HSD17B14, HSD17B4, HSF1, HSF4, HSP90AA1,
HSP90AB1, HSPA12A, HSPA12B, HSPA1A, HSPA1B, HSPA2, HSPA4, HSPA8, HSPA9, HSPB2-C11orf52, HSPB8, HSPBAP1, HSPG2, HTATIP2, HTD2, HTR5A, HTR6, HTR7, HTRA1, HUS1, HYI, HYKK, HYLS1, HYOU1, IARS1,
IARS2, IBA57, ICA1, ICE1, ICE2, ICMT, ID2, ID3, IDH1, IDH3A, IDH3G, IDS, IER2, IFI27, IFI27L1, IFNAR1, IFNLR1, IFRD1, IFRD2, IFT122, IFT140, IFT20, IFT22, IFT27, IFT38,
IFT46, IFT52, IFT54, IFT74, IFT80, IFT81, IGDCC3, IGDCC4, IGF1R, IGF2, IGF2BP1, IGF2BP2, IGF2BP3, IGFBP6, IGFBPL1, IGFL4, IGHD, IGHE, IGHG1, IGHMBP2, IGLJ1, IGLJ6, IGLJ7, IGLL5, IGLV11-55,
IGLV3-9, IGSF11, IGSF22, IGSF9, IHH, IK, IKBKB, IKBKG, IKZF1, IKZF2, IKZF3, IL10RA, IL10RB, IL12B, IL12RB1, IL13, IL13RA1, IL15, IL15RA, IL16, IL17B, IL17RC, IL17RD, IL1R1, IL20RA,
IL21R, IL27, IL27RA, IL34, IL36R, IL4R, IL5, IL6ST, ILDR1, ILDR2, ILF3, ILK, IMMT, IMP4, IMPA1, IMPA2, IMPACT, IMPDH1, IMPDH2, IMPG1, INAFM1, INAVA, INCENP, INF2, ING5,
INKA2, INMT, INMT-MINDY4, INO80, INO80E, INPP1, INPP4A, INPP5B, INPP5D, INPP5K, INPPL1, INSIG1, INSL6, INSRR, INTS11, INTS12, INTS13, INTS5, INTS8, INTS9, INTU, INVS, IP6K1, IPO11, IPO13,
IPO4, IPO7, IPO8, IPPK, IQCC, IQCE, IQCH, IQGAP1, IQSEC1, IQSEC3, IQUB, IRAG1, IRAK1, IRAK3, IRF8, IRGM, IRX2, IRX2-DT, ISCU, ISG20L2, ISL1, ITGA2B, ITGA3, ITGA4, ITGA7,
ITGAV, ITGB1BP1, ITGB3BP, ITGB4, ITGB5, ITGB8, ITGBL1, ITIH5, ITPKC, ITPR1, ITPRID1, ITPRID2, ITPRIPL1, ITSN2, IVD, IZUMO1, IZUMO2, JADE1, JADE2, JAG1, JAG2, JAK3, JAKMIP3, JAM2, JARID2,
JHY, JMJD7, JPH1, JPH3, JPT1, JRK, JRKL, JTB, JUP, KALRN, KANSL1L, KANSL2, KASH5, KAT2A, KAT2B, KAT5, KAT7, KATNAL1, KATNAL2, KATNB1, KATNBL1, KAZALD1, KBTBD3, KBTBD4, KBTBD7,
KBTBD8, KCMF1, KCNA4, KCNAB1, KCNAB2, KCNAB3, KCNB1, KCNC1, KCNC2, KCNC4, KCNE3, KCNG2, KCNH1, KCNH3, KCNH4, KCNH5, KCNH7, KCNH8, KCNIP1, KCNIP2, KCNIP4, KCNJ10, KCNJ14, KCNJ5-AS1, KCNJ6,
KCNJ8, KCNK10, KCNK12, KCNK16, KCNK6, KCNK9, KCNMA1, KCNMB3, KCNN4, KCNQ1, KCNQ2, KCNQ3, KCNS1, KCNS2, KCNT1, KCNV1, KCP, KCTD10, KCTD13, KCTD14, KCTD15, KCTD16, KCTD17, KCTD18, KCTD2,
KCTD20, KCTD9, KDELR1, KDM1A, KDM2B, KDM4A, KDM4B, KDM4D, KEAP1, KGD4, KHDC1, KHDC4, KHDRBS1, KHDRBS3, KHNYN, KHSRP, KIAA0319, KIAA0513, KIAA0930, KIAA1217, KIAA1549, KIAA1614, KIAA1958, KICS2, KIF11,
KIF13A, KIF14, KIF16B, KIF17, KIF18B, KIF19, KIF1A, KIF21B, KIF25, KIF2A, KIF2B, KIF3A, KIF4B, KIF5A, KIF9, KIFC1, KIFC2, KIFC3, KIN, KIRREL3, KIZ, KL, KLC1, KLC3, KLC4,
KLF13, KLF17, KLF6, KLF7, KLHDC1, KLHDC10, KLHDC2, KLHDC3, KLHDC4, KLHDC8A, KLHDC8B, KLHDC9, KLHL12, KLHL18, KLHL21, KLHL23, KLHL27, KLHL3, KLHL31, KLHL34, KLHL35, KLHL36, KLHL5, KLHL7, KLK1,
KLK11, KLK2, KLK7, KLRD1, KMT2B, KMT2C, KMT2D, KMT2E, KMT5A, KMT5B, KMT5C, KNCN, KNOP1, KNTC1, KPNA2, KPNA5, KPTN, KRABD1, KRCC1, KRIT1, KRT10, KRT10-AS1, KRT17, KRT23, KRT33B,
KRT5, KRT7, KRT78, KRT8, KRT80, KRT81, KRT9, KRTAP10-6, KRTAP10-9, KRTAP5-1, KRTCAP2, KSR1, KSR2, KXD1, KY, KYAT1, L1CAM, L3MBTL3, L3MBTL4, LACC1, LACTB, LAD1, LAG3, LAMA2, LAMA3,
LAMA5, LAMB2, LAMB3, LAMC3, LAMP3, LAMTOR2, LAMTOR5, LANCL2, LAP3, LARGE2, LARP1, LARP4, LARP6, LASP1, LAT, LATS1, LATS2, LAYN, LBHD2, LBX1, LBX2, LCAT, LCE3A, LCE3B, LCK,
LCLAT1, LCMT1, LCN12, LCN2, LCN6, LCN8, LCN9, LCNL1, LCP1, LCTL, LDAF1, LDAH, LDHA, LDHAL6A, LDHAL6B, LDHB, LDHC, LDLR, LDLRAD4, LEF1, LEFTY1, LEKR1, LEMD1, LENG8, LEPR,
LETM1, LETM2, LETMD1, LGALS1, LGALS3BP, LGALS4, LGALS8, LGALSL, LGI4, LGMN, LHCGR, LHFPL4, LHFPL5, LHPP, LHX2, LHX3, LHX6, LHX9, LIG1, LIG3, LIG4, LIMA1, LIMK2, LIMS2, LIN28A,
LIN7B, LIN9, LINC02693, LINC02881, LINGO1, LINS1, LIPA, LIPE, LIPT2, LITAF, LKAAEAR1, LLGL1, LLGL2, LMAN1, LMAN2, LMBR1, LMBR1L, LMBRD1, LMCD1, LMF1, LMF2, LMLN, LMNA, LMO1, LMO2,
LMO4, LMTK1, LMTK3, LNP1, LNPEP, LNX2, LOC400499, LOC730098, LONP1, LONP2, LONRF1, LONRF3, LOX, LOXHD1, LOXL1, LPAR1, LPCAT1, LPIN1, LPIN2, LPIN3, LRAT, LRATD2, LRCH4, LRCOL1, LRFN5,
LRIF1, LRIG2, LRIT1, LRP1, LRP10, LRP12, LRP2, LRP3, LRP5L, LRR1, LRRC1, LRRC15, LRRC2, LRRC20, LRRC23, LRRC25, LRRC27, LRRC28, LRRC34, LRRC38, LRRC3B, LRRC4, LRRC40, LRRC41, LRRC45,
LRRC47, LRRC49, LRRC4C, LRRC57, LRRC61, LRRC63, LRRC7, LRRC72, LRRC74B, LRRC75B, LRRC8A, LRRC8D, LRRD1, LRRK1, LRRK2, LRRN1, LRSAM1, LRTM2, LRTOMT, LRWD1, LSM1, LSM2, LSM3, LSM4, LSM5,
LSM7, LSM8, LSP1, LSR, LSS, LST1, LTA, LTB4R, LTBP3, LTBP4, LTF, LUC7L, LUC7L2, LUC7L3, LURAP1, LUZP1, LUZP2, LXN, LY6D, LY6E, LY6G5C, LY6G6D, LYAR, LYL1, LYN,
LYPD2, LYPD3, LYPD4, LYPD5, LYPLA1, LYRM1, LYRM9, LYSMD2, LZTFL1, LZTR1, MACF1, MACO1, MACROD2, MACROH2A2, MAD1L1, MADCAM1, MADD, MAEA, MAEL, MAF1, MAG, MAGI1, MAIP1, MAK, MAL,
MAL2, MALRD1, MALSU1, MAML3, MAMLD1, MAMSTR, MAN1B1, MAN1C1, MAN2B1, MAN2B2, MAN2C1, MANBA, MANBAL, MANEA, MANEAL, MANF, MANSC1, MAP1A, MAP1LC3A, MAP1S, MAP2, MAP2K2, MAP2K5, MAP3K10, MAP3K11,
MAP3K12, MAP3K15, MAP3K3, MAP3K6, MAP3K7, MAP3K7CL, MAP3K9, MAP4K1, MAP4K2, MAP4K3, MAP6, MAP7D1, MAP7D2, MAP9, MAPDA, MAPK15, MAPK3, MAPK4, MAPK6, MAPK8IP3, MAPKAP1, MAPKAPK3, MAPKAPK5, MAPKBP1, MAPRE1,
MAPRE2, MAPRE3, MARCHF1, MARCHF10, MARCHF2, MARCHF4, MARCHF6, MARF1, MARK3, MARK4, MARS2, MARVELD1, MARVELD2, MAST1, MAST2, MAST3, MAST4, MAT2A, MAT2B, MATCAP1, MATCAP2, MATN1, MATN4, MAU2, MAVS,
MBD1, MBD2, MBD3, MBD3L1, MBD4, MBD6, MBNL1, MBOAT7, MBTD1, MBTPS1, MC1R, MC5R, MCC, MCCC1, MCF2, MCF2L, MCF2L2, MCHR1, MCIDAS, MCL1, MCM2, MCM3AP, MCM4, MCM5, MCM8,
MCM9, MCMBP, MCMDC2, MCOLN1, MCOLN2, MCRIP2, MCU, MCUB, MDFIC, MDGA1, MDGA2, MDH2, ME2, ME3, MEA1, MEAF6, MEAK7, MECP2, MECR, MED12, MED13L, MED15, MED16, MED17, MED20,
MED22, MED23, MED24, MED26, MED29, MED30, MED8, MED9, MEDAG, MEF2A, MEF2C, MEF2D, MEGF10, MEGF8, MEIG1, MEIKIN, MEIOSIN, MEIS1, MEIS2, MELK, MELTF, MEMO1, MERTK, MESD, MEST,
METRNL, METTL13, METTL16, METTL22, METTL25B, METTL5, METTL6, METTL8, MFAP2, MFF, MFGE8, MFN1, MFNG, MFSD1, MFSD11, MFSD12, MGA, MGAT1, MGAT3, MGAT4A, MGAT4B, MGAT4C, MGME1, MGMT, MGRN1,
MGST1, MIA2, MIA3, MIB2, MICAL2, MICAL3, MICALL1, MICALL2, MICU3, MIDEAS, MIEF1, MIEN1, MIER1, MIER3, MIGA1, MIGA2, MIIP, MIMS2, MINDY4, MIOS, MIOX, MIPEP, MIS12, MIS18BP1, MISFA,
MISO1, MIX23, MKKS, MKLN1, MKNK1, MKRN2, MKRN3, MKS1, MLC1, MLEC, MLF1, MLF2, MLH1, MLLT6, MLPH, MLX, MLXIP, MMAB, MMP14, MMP16, MMP2, MND1, MNS1, MNX1, MOB1A
